multiple mitochondrial dysfunctions syndrome 7
Mus musculus, Alliance of Genome Resources disease annotations

A multiple mitochondrial dysfunctions syndrome characterized by a clinical spectrum ranging from neonatal fatal glycine encephalopathy to an attenuated phenotype of developmental delay, behavioral problems, limited epilepsy, and variable movement problems that has material basis in homozygous or compound heterozygous mutation in the GCSH gene on chromosome 16q23.

Identifier: DOID:0070733
Synonyms: GCSH-related condition; MMDS7
Parent terms: is a autosomal recessive disease; is a multiple mitochondrial dysfunctions syndrome
Evidence codes: IEA electronic annotation

Associated genes (1):
- Gcsh (glycine cleavage system protein H (aminomethyl carrier)): implicated via orthology, IEA based on GCSH (Hsa)
